# Latent Tuberculosis

Organism: Homo sapiens
Source: Harmonizome dataset DisGeNET Gene-Disease Associations
Set type: disease
Association: gene-disease associations curated from genetic association studies
Measurement: genetic association by data aggregation from genome-wide association and other genetic association studies

Genes (172):
ABCB1, ADA, ADAM22, ADIPOQ, AGO2, ANP32B, ANXA1, APC, BATF, CAMP, CCL1, CCL11, CCL2, CCL8, CCN6, CCR5, CD14, CD163, CD1B, CD209, CD36, CD44, CDH1, CDK5R1, CDX2,
CFH, CFP, CHRM3, CISH, CLEC4M, CSF2, CXCL10, CXCL11, CXCR4, CYBB, ENTPD1, FASLG, FCGR1A, FCGR3A, FCGR3B, FCN2, FN1, FOXO3, FOXP3, GAB1, GAB2, GC, GEM, GLS, GNLY,
GPA33, GSTK1, GZMB, HAMP, HAVCR2, HBEGF, HIF1A, HLA-A, HLA-DOA, HLA-DQA1, HLA-DRA, HLA-DRB1, HLA-E, HPD, HPGDS, IDO1, IFNA1, IFNA13, IFNAR1, IFNG, IL10, IL13, IL15, IL17A, IL17D,
IL17F, IL1B, IL2, IL21, IL22, IL23A, IL23R, IL24, IL26, IL27, IL2RA, IL32, IL4, IL5, INTS4, IRAK4, ISG15, ISG20, ITGAX, KIR3DL1, KLK1, KLRG1, LAG3, LCN2, LEP,
MAPK1, MARCHF1, MARCO, MBL2, MDP1, MMP14, MMP9, MYD88, MYDGF, NCAM1, NLRC3, NOS2, NOTCH4, NR1I2, P4HB, PDCD1, PLAAT4, PPARG, PPIA, PSMB8, PSMB9, PTX3, RETN, RIGI, ROBO3,
RPL17, RPL17-C18orf32, RTL1, SAT1, SEPTIN1, SETMAR, SLC11A1, SLCO6A1, SMIM10L2A, SMIM10L2B, SMURF1, SNCA, SOCS1, SOCS2, SOCS3, SP110, SPATA2, SPP1, STAT3, STING1, TBC1D9, THBD, THEMIS, TIRAP, TLR1,
TLR2, TLR4, TLR6, TLR9, TMED9, TNF, TNFRSF9, TNFSF13, TNFSF13B, TNFSF14, TOLLIP, TP63, TPPP, TRAT1, TRIM27, TRIM32, TRIM4, TSPO, TST, VDR, VSX1, WNT3

Link: https://www.disgenet.org/browser/0/1/0/C1609538
